# Stem cell, Pituitary gland, Corticotroph tumor

Organism: Homo sapiens
Source: CellMarker 2.0
Tissue: Pituitary gland
Condition: Corticotroph tumor

Marker genes (2):
- LHX3 (LIM homeobox 3): experiment (PMID 33773184)
- LY6H (lymphocyte antigen 6 family member H): experiment (PMID 33773184)

Cell Ontology: CL:0000034
Papers: A human ACTH-secreting corticotroph tumoroid model: Novel Human ACTH-Secreting Tumor Cell in vitro Model. EBioMedicine 2021 (PMID 33773184)
